GO term: protein-heme linkage
Species: Escherichia coli K-12
Database: Gene Ontology annotations
Description: The covalent linkage of heme and a protein.
Identifier: GO:0017003
Synonyms: protein-haem linkage
Parent terms: is a protein-tetrapyrrole linkage
Child terms with annotated genes: cytochrome c-heme linkage (1)
Aspect: biological process
Evidence codes: IDA direct assay; IEA electronic annotation

Genes annotated directly (2):
- ccmC (cytochrome c maturation protein C): involved in, IDA PMID:29518410
- ccmE (periplasmic heme chaperone): involved in, IEA

Further genes annotated to more specific terms (1):
ccmF
